Organism: Mus musculus
Source: Mouse Genome Informatics, Mammalian Phenotype annotations of single-gene genotypes

Genes whose perturbation gives this phenotype (4):
- Ercc6 (excision repair cross-complementing rodent repair deficiency, complementation group 6): Ercc6<tm1Gvh>/Ercc6<tm1Gvh> PMID:9150142
- Ercc8 (excision repaiross-complementing rodent repair deficiency, complementation group 8): Ercc8<tm1Jhjh>/Ercc8<tm1Jhjh> PMID:12509261
- Scd1 (stearoyl-Coenzyme A desaturase 1): Scd1<ab>/Scd1<ab>
- Shank3 (SH3 and multiple ankyrin repeat domains 3): Shank3<tm1.1Pfw>/Shank3<tm1.1Pfw> PMID:24259569

Phenotype: photophobia
abnormal aversion or avoidance behavior in response to light; photophobia is symptom of abnormal intolerance to visual perception of light; as a medical symptom, photophobia is not a morbid fear or phobia, but an experience of discomfort or pain to the eyes due to light exposure or by presence of actual physical sensitivity of the eyes
Identifier: MP:0013787
Synonyms: avoidance of light; light-aversive behavior; light-aversive behaviour
Parent terms: is a photosensitivity; is a abnormal behavioral response to light
